Disease: Surfactant Dysfunction
Species: Homo sapiens
Database: DisGeNET, all sources
UMLS: C3711368
Class: Disease or Syndrome

Score below 0.1, mostly text-mined (10):
ABCA3, SFTPC, CEL, PRPH2, SFTPD, TGFB1, TST, SLC27A5, PARP9, ADGRF5
